Organism: Rattus norvegicus
Source: Rat Genome Database disease ontology annotations
Evidence codes: ISO sequence orthology; ISS sequence or structural similarity

Genes annotated directly (2):
- Jag1 (jagged canonical Notch ligand 1): ISO from ClinVar PMID:10213047; ISO from ClinVar PMID:10220506; ISO PMID:11745040; 4 more
- Notch2 (notch receptor 2): ISO from CTD; ISO from ClinVar PMID:16773578; ISO PMID:16773578

Disease: Alagille syndrome
A liver disease that is characterized by an accumulation of bile in the liver resulting from a reducted number of liver small bile ducts.
Identifier: DOID:9245
Synonyms: AHD; Alagille's syndrome; Alagille-Watson syndrome; ALGS; arteriohepatic dysplasia; Arteriohepatic Dysplasia (AHD)
Parent terms: is a congenital heart disease; is a intrahepatic cholestasis; is a syndrome; is a Multiple Abnormalities
Child terms with annotated genes: ALAGILLE SYNDROME 1 (1); ALAGILLE SYNDROME 2 (1)
